bronchiolar epithelium
Homo sapiens, Harmonizome dataset TISSUES Text-mining Tissue Protein Expression Evidence Scores

Set type: tissue
Association: protein-tissue associations from automated text-mining of biomedical literature
Measurement: association by text-mining

Genes (152):
SCGB1A1, CYP20A1, SFTPC, SFTPB, SFTPD, NKX2-1, SFTA2, HIKESHI, FOXJ1, ACP7, CYP2B6, PROS2P, TGFB1, ERRFI1, MS4A8, CDON, FGF7, FOXA1, POR, MUC1, FOXM1, PCBP4, PI3, PCNA, NOS3,
ADSS2, CYP2E1, LMO7, ANXA10, TIMM13, ELP2, ZNF699, TGFB3, EGFR, TNF, CFTR, CYP1A1, SOD3, GSTA1, MUC5B, IL1B, IGF2BP3, IL1A, CPVL, FOXF2, KLK11, CYP1B1, GSTA3, HMOX1, GSTA4,
GSTA2, PBRM1, MX2, CKS2, WWP1, GCSH, SOD2, KRT7, MAN1B1, AK6, DOCK8, CXCL10, TNC, DEFB104B, ACE2, CYP2F1, CKLF, PRKD1, BSG, SCNN1A, CLCA1, DECR1, ECT2, INVS, RNASEH2A,
CD109, CXCL8, TGFB2, MMP15, PTGS2, ADAM33, ATG7, RAB27B, ERP29, YBX1, RHBG, TJP3, FHIT, NUTM1, TPP1, USH1C, PTGES2, FOXA2, CTTN, S100A2, LAMB3, ADAM8, SFTPA1, SIX6, PPIG,
CDO1, PON3, GSTP1, DEFB103B, NFKB2, PTGS1, MMP9, MMP16, REV3L, GRP, MMP7, SGK1, CYP2A6, SMOX, CLEC7A, RHCG, CXCL9, SOX2, DNTT, CCNB2, CXCR3, ELANE, POLL, MMP12, CCN4,
S100A4, S100A8, DPP7, BRD4, PTGES, GSTM2, CD86, AGR2, SPDEF, NLRP12, CSF2, COPS5, ELF3, PRKD3, MMP1, GSTM3, CYP2A13, CDKN1A, PAF1, ACP2, CD200R1, CAV1, NOS2, SMAD2, LTA4H,
TIMP1, JAG1
